Organism: Xenopus tropicalis
Source: Alliance of Genome Resources disease annotations
Evidence codes: IEA electronic annotation

Associated genes (1):
- prph2l (peripherin 2 like): implicated via orthology, IEA based on PRPH2 (Hsa), Prph2 (Mmu)

Disease: patterned macular dystrophy 1
A patterned macular dystrophy characterized by bilateral accumulation of pigmented or yellowish material at the level of the retinal pigment epithelium in lesions that resemble the wings of a butterfly that has material basis in heterozygous mutation in the PRPH2 gene on chromosome 6p21.
Identifier: DOID:0060866
Synonyms: butterfly-shaped pigmentary maculary dystrophy 1; MDPT1
Parent terms: is a patterned macular dystrophy
